# tight skin

Organism: Mus musculus
Source: Mouse Genome Informatics, Mammalian Phenotype annotations of single-gene genotypes

skin has a taut, stretched appearance

Genes whose perturbation gives this phenotype (14):
- Abca12 (ATP-binding cassette, sub-family A member 12): Abca12<tm1Shzu>/Abca12<tm1Shzu> PMID:18632686; Abca12<el12>/Abca12<el12> PMID:18802465; Abca12<smsk>/Abca12<smsk> PMID:27551807
- Chuk (conserved helix-loop-helix ubiquitous kinase): Chuk<tm1Mka>/Chuk<tm1Mka> PMID:10195896; Chuk<tm1Aki>/Chuk<tm1Aki> PMID:10195895
- Col3a1 (collagen, type III, alpha 1): Col3a1<Tsk2>/Col3a1<+> PMID:8849351
- Dgat2 (diacylglycerol O-acyltransferase 2): Dgat2<tm1Far>/Dgat2<tm1Far> PMID:14668353
- Fbn1 (fibrillin 1): Fbn1<Tsk>/Fbn1<+> PMID:176891
- Foxp3 (forkhead box P3): Foxp3<sf>/0 PMID:16590412; Foxp3<sf>/Y PMID:16590412; Foxp3<sf>/Y PMID:2320565
- Fst (follistatin): Fst<tm1Zuk>/Fst<tm1Zuk> PMID:7885475
- Irf6 (interferon regulatory factor 6): Irf6<Gt(OST398253)Lex>/Irf6<Gt(OST398253)Lex> PMID:17041601
- Kdf1 (keratinocyte differentiation factor 1): Kdf1<shd>/Kdf1<shd> PMID:24075906
- Pnpla1 (patatin-like phospholipase domain containing 1): Pnpla1<tm1Murm>/Pnpla1<tm1Murm> PMID:28248300; Pnpla1<tm1a(KOMP)Wtsi>/Pnpla1<tm1a(KOMP)Wtsi> PMID:28369476
- Ryr1 (ryanodine receptor 1, skeletal muscle): Ryr1<tm1.1Dhm>/Ryr1<tm1.1Dhm> PMID:18003898
- Slc27a4 (solute carrier family 27 (fatty acid transporter), member 4): Slc27a4<wrfr>/Slc27a4<wrfr> PMID:12697906; Slc27a4<tm1Wsr>/Slc27a4<tm1Wsr> PMID:12821645; Slc27a4<tm1.1Wsr>/Slc27a4<tm1.1Wsr> PMID:12821645; 1 more
- Snap29 (synaptosomal-associated protein 29): Snap29<tm1b(EUCOMM)Wtsi>/Snap29<tm1b(EUCOMM)Wtsi> PMID:26747696
- Tgm1 (transglutaminase 1, K polypeptide): Tgm1<tm1Kfyn>/Tgm1<tm1Kfyn> PMID:9448282

Identifier: MP:0001198
Synonyms: constricted skin; taut skin
Parent terms: is a abnormal skin appearance
